Organism: Homo sapiens
Source: Harmonizome dataset HMDB Metabolites of Enzymes
Set type: metabolite
Association: protein-metabolite associations by manual literature curation
Measurement: association by literature curation

Genes (34):
P4HB PLB1 CPT1B LPL APOC3 PNLIPRP1 APOB CD36 LIPF CPT2 PNPLA4 PNLIP LIPG LIPC CEL CPT1A APOA5 PNPLA3 PNLIPRP2 MOGAT1 MTTP MOGAT3 APOA1 CES1 MGLL
LIPE APOA4 CETP APOE LIPA DGAT2 SLC27A1 DGAT1 MOGAT2

Gene set: TG(20:2n6/22:4(7Z,10Z,13Z,16Z)/22:6(4Z,7Z,10Z,13Z,16Z,19Z))
Link: http://www.hmdb.ca/metabolites/HMDB53548
